PMC2720036 F1
Homo sapiens, Enrichr library PFOCR Pathways 2023

Study: PMC2720036
Set type: genes read from a pathway figure of a published paper
Resource: https://pfocr.wikipathways.org/

Genes (9):
BAD, BAG1, BCL2, BRAF, CCND1, ELK1, GRB2, PPA2, SRC
